# tubulin binding

Organism: Pseudomonas aeruginosa PAO1
Source: Gene Ontology annotations
Aspect: molecular function
Evidence codes: IBA biological aspect of ancestor

Binding to monomeric or multimeric forms of tubulin, including microtubules.

Genes annotated directly (1):
- PA2831 (hypothetical protein): enables, IBA

Identifier: GO:0015631
Parent terms: is a cytoskeletal protein binding
